ZNF461 (zinc finger protein 461)
Homo sapiens, ChEA3 tissue library, other lower GI

Content: genes co-expressed with the factor in samples of this tissue

Co-expressed genes (300):
PPIL3, KIF3A, SRSF11, ZNF615, PTCD2, PRKAA2, C5orf24, DUS4L, SREK1, UEVLD, RBM25, NAA16, SNRNP48, ESCO1, GPALPP1, SLC22A16, DNAJC24, CCDC121, SIX4, PIGA, NEMF, AMMECR1, IFT74, GOLGA8S, ZFP30,
SENP7, MTND4P26, OCLM, ARID4B, UTP15, GTPBP10, PPM1K, IMPG2, PURA, ZNF234, CCDC158, SEPTIN14, IFT25, SLC25A30, CRYZL1, KRCC1, FBXO45, PAWR, MINDY2, ZNF527, SYT14, CNOT7, KLHL14, ZNF876P, CBX3P2,
HMGB1, GABPB2, TMEM167B, PRRG4, ZNF681, ACTR6, FCF1, TLCD5, ENPP5, ZNF486, CFAP418, ZNF682, RPAP3, MT-ATP8, LRRIQ3, ZNF566, GCFC2, IFT81, ZNF397, KLHDC1, LIMS1, STAM2, ZNF684, NAA15, OSTCP1,
ZNF100, MIGA1, DCAF17, RP11-762H8.2, NOXRED1, EMC2, RP11-255H23.5, POFUT4, XIAP, ASB14, FGFBP3, LANCL3, CENPQ, ZNF114, RP11-255H23.2, TMEM67, FAM76A, RP11-724O16.1, RP11-258C19.4, SINHCAF, RP11-110I1.5, ZNF431, RP3-468K18.6, SCAI, AC069282.6,
GMFB, SYCP2, ST8SIA5, EBAG9, RP11-242D8.2, ZNF529, CLTRN, RP11-397J20.1, FOXD4L5, RP11-603J24.9, TADA2A, RP13-210D15.8, RP11-313J2.1, RP11-64D22.1, ZNF799, TRIM60P18, DNAJC28, CCP110, RP11-366M4.11, APPBP2, HNRNPA3P9, BMS1P16, TRA2A, ZNF726, ZNF790,
RP11-458F8.1, AC008914.1, ZNF570, TAF13, CTD-2561J22.2, RP1-7G5.5, CTAGE7P, ERICH2, ZBED8, RP11-562I5.2, AC073415.2, PAFAH1B2, ZNF253, VN1R83P, FCF1P2, PRPF40A, CTD-2062F14.2, LMAN1, BNIP3P17, CTD-2623N2.3, LRRC39, ZNHIT6, ARID4A, RP11-206P5.1, ARL13A,
ARL6, RP11-562I5.1, ZNF595, PURG, GLMN, MBIP, ALG6, KIAA1958, SPATA2P1, TAF1B, ZNF833P, FUT9, ANKRD34B, NLN, LYRM7, ZFP69B, RP11-517P14.7, ARL5AP3, RP11-30L15.4, RP11-478C6.6, TMEM68, AC087350.1, NME9, CTD-2245F17.3, INMT-MINDY4,
DNAJC25, THOC2, KRR1, RP4-800G7.3, U2SURP, IFT80, SLX4IP, RP11-611L7.2, RP11-480N24.4, RP11-632K20.7, RP11-410L14.1, CEP135, CCDC39, CTA-246H3.11, LIPI, AC008746.5, ZMAT1, RP11-326C3.16, DCD, ANKRD31, FBXO5, MISO1, CTD-2192J16.17, RP11-585F1.6, CCT6A3P,
ZBTB25, SMIM17, PNISR, SRP72, AL592183.1, PLEKHG7, ERI1, DGKE, EXOC1, RABL3, MTATP6P26, ZNF470, ETFBKMT, RPGR, NFXL1, YIPF6, VN1R81P, ZFP82, PPP2R5E, HOOK3, POLR2KP1, CTD-2124B8.2, SMC5, DNAAF2, RP11-526D8.11,
EIF1AX, TMEM232, AC011290.5, BAZ1A, PJVK, ATG14, RBBP8, KLRF1, CEP290, ZNF675, IMPG1, UACA, ZNF329, FSD2, C10orf88, C18orf54, RFXAP, GXYLT1, ANKRD12, ZNF670, GORAB, YWHAZP4, FGFR1OP2, ERVFRD-3, MTND6P21,
KPNA3, HNRNPDL, CEP128, ZNF569, STIL, LCA5L, GTF2E1, HAT1, CHORDC1, HNRNPA3P12, CNEP1R1, KCTD6, CATSPERE, MATCAP2, ING3, GOLGA8CP, ARGLU1, TTC32, USP44, RP11-814E24.3, CYCSP34, ZNF506, POLR3G, C6orf163, UBE2V2,
BNIP3P39, ZNF616, PIGM, PMS2P6, RDX, PSMD12, CUL5, TMEM33, TUBD1, CARF, CEP57L1, DNM1L, CTD-3105H18.4, TCEA1, SIM2, ZNF326, PAIP1P1, DNAJC21, RANP4, AACSP1, ZMYM5, ZNF878, MLANA, VN1R42P, C2orf69
